microRNA set: root development (GO:0048364)
Species: Arabidopsis thaliana
Database: miEAA, GO Annotations indirect mature

microRNAs (2):
ath-miR396a-5p, ath-miR396b-5p
